Organism: Danio rerio
Source: Gene Ontology annotations
Aspect: biological process
Evidence codes: IBA biological aspect of ancestor

Genes annotated directly (1):
- tmem108 (transmembrane protein 108): involved in, IBA

Further genes annotated to more specific terms (10):
dlg1a, dlg1b, dlg2, dlg4b, lrrc4.1, lrrc4.2, nrxn1a, nrxn1b, nrxn3a, nrxn3b

GO term: postsynaptic density organization
A process that results in the assembly, arrangement of constituent parts, or disassembly of a postsynaptic density, a region that lies adjacent to the cytoplasmic face of the postsynaptic membrane at excitatory synapse.
Identifier: GO:0097106
Synonyms: post synaptic density organization; post-synaptic density organization; postsynaptic density organisation; PSD organization
Parent terms: is a postsynaptic specialization organization
Child terms with annotated genes: postsynaptic density assembly (4); postsynaptic density protein 95 clustering (2); maintenance of postsynaptic specialization structure (4)
